mitotic spindle assembly checkpoint signaling
Mus musculus, Gene Ontology annotations

A mitotic cell cycle checkpoint that delays mitotic sister chromatid separation and consequently the mitotic metaphase/anaphase transition until the spindle is correctly assembled and chromosomes are attached to the spindle. Spindle assembly checkpoint signaling begins with the activated Mph family kinase, and results in the inhibition of the Anaphase Promoting Complex and its activator Sleepy/Cdc20 by the mitotic checkpoint complex (MCC).

Identifier: GO:0007094
Synonyms: mitotic cell cycle spindle assembly checkpoint; mitotic checkpoint; mitotic spindle assembly checkpoint; mitotic spindle assembly checkpoint signalling; signal transduction involved in mitotic cell cycle spindle assembly checkpoint; signal transduction involved in mitotic spindle assembly checkpoint
Parent terms: is a negative regulation of mitotic metaphase/anaphase transition; is a spindle assembly checkpoint signaling; is a mitotic spindle checkpoint signaling
Aspect: biological process
Evidence codes: IBA biological aspect of ancestor; IDA direct assay; IEA electronic annotation; IMP mutant phenotype; ISA sequence alignment; ISO sequence orthology; ISS sequence or structural similarity; NAS non-traceable author statement

Genes annotated directly (25):
- Apc (APC, WNT signaling pathway regulator): acts upstream of or within, ISO
- Arhgap33os (Rho GTPase activating protein 33, opposite strand): involved in, IEA; IBA
- Bub1 (BUB1, mitotic checkpoint serine/threonine kinase): involved in, IEA; ISS; IBA; ISO
- Bub1b (BUB1B, mitotic checkpoint serine/threonine kinase): involved in, NAS PMID:11535616; IEA; ISS; IBA; 1 more
- Bub3 (BUB3 mitotic checkpoint protein): involved in, NAS PMID:11535616; IBA
- Cdc20 (cell division cycle 20): involved in, NAS PMID:11535616
- Cenpe (centromere protein E): involved in, IMP PMID:12925705
- Cep192 (centrosomal protein 192): acts upstream of or within, ISO PMID:18207742
- Khdc3 (KH domain containing 3, subcortical maternal complex member): acts upstream of or within, IMP (occurs in 2-cell stage embryo) PMID:19376971
- Kntc1 (kinetochore associated 1): involved in, IBA; IEA; ISO
- Mad1l1 (MAD1 mitotic arrest deficient 1-like 1): involved in, IEA; ISS; IBA; ISO
- Mad2l1 (MAD2 mitotic arrest deficient-like 1): acts upstream of or within, IMP (occurs in fibroblast) PMID:11201745; ISA PMID:10892650 | involved in, NAS PMID:11535616; IBA; IEA; ISO
- Mad2l1bp (MAD2L1 binding protein): acts upstream of or within, ISO PMID:12456649; ISO PMID:14568551
- Ndc80 (NDC80 kinetochore complex component): involved in, NAS PMID:18455984
- Nuf2 (NUF2, NDC80 kinetochore complex component): involved in, NAS PMID:18455984
- Psmg2 (proteasome (prosome, macropain) assembly chaperone 2): acts upstream of or within, IDA PMID:12147697
- Spc24 (SPC24, NDC80 kinetochore complex component, homolog (S. cerevisiae)): involved in, NAS PMID:18455984
- Spc25 (SPC25, NDC80 kinetochore complex component, homolog (S. cerevisiae)): involved in, NAS PMID:18455984
- Spdl1 (spindle apparatus coiled-coil protein 1): involved in, IEA
- Tex14 (testis expressed gene 14 intercellular bridge forming factor): involved in, IMP PMID:22405274; IEA; IBA
- Ttk (Ttk protein kinase): involved in, IMP PMID:25197064; IBA; IEA; ISO
- Zfp207 (zinc finger protein 207): involved in, ISS; IBA; IEA; ISO
- Zw10 (zw10 kinetochore protein): involved in, ISS; IBA; IEA; ISO
- Zwilch (zwilch kinetochore protein): involved in, ISS; IBA; IEA; ISO
- Zwint (ZW10 interactor): involved in, IBA; ISO

Genes annotated directly: involved in, ISS; IEA; ISO (4):
- Trip13 (thyroid hormone receptor interactor 13)
- Klhl22 (kelch-like 22)
- Atm (ataxia telangiectasia mutated)
- Plk1 (polo like kinase 1)

Genes annotated directly: involved in, ISS; ISO (4):
- Ik (IK cytokine)
- Haspin (histone H3 associated protein kinase)
- Tpr (translocated promoter region, nuclear basket protein)
- Birc5 (baculoviral IAP repeat-containing 5)

Complexes and other annotated entities (2):
- Mitotic Checkpoint Complex: involved in, NAS PMID:11535616
- Ndc80 complex: involved in, NAS PMID:18455984
